Organism: Macaca mulatta
Source: Gene Ontology annotations
Aspect: biological process
Evidence codes: IEA electronic annotation

Genes annotated directly (2):
- CDKN1A (cyclin dependent kinase inhibitor 1A): involved in, IEA
- CDKN1B (cyclin dependent kinase inhibitor 1B): involved in, IEA

GO term: negative regulation of cardiac muscle tissue regeneration
Any process that stops, prevents or reduces the frequency, rate or extent of cardiac muscle tissue regeneration.
Identifier: GO:1905179
Synonyms: down regulation of cardiac muscle tissue regeneration; down-regulation of cardiac muscle tissue regeneration; downregulation of cardiac muscle tissue regeneration
Parent terms: is a negative regulation of developmental growth; is a regulation of cardiac muscle tissue regeneration
Regulates: negatively regulates cardiac muscle tissue regeneration
